GO term: methylmalonate-semialdehyde dehydrogenase (acylating, NAD+) activity
Species: Candida parapsilosis CDC317
Database: Gene Ontology annotations
Description: Catalysis of the reaction: 2-methyl-3-oxopropanoate + CoA + NAD+ = propanoyl-CoA + hydrogencarbonate + NADH + H+. Can also use malonate (3-oxopropanoate) as a substrate. The reaction occurs in two steps with the decarboxylation process preceding CoA-binding. Bicarbonate rather than CO2 is released as a final product.
Identifier: GO:0004491
Parent terms: is a oxidoreductase activity, acting on the aldehyde or oxo group of donors, NAD or NADP as acceptor
Aspect: molecular function
Evidence codes: IEA electronic annotation

Genes annotated directly (1):
- ALD6 (Ald6p): enables, IEA
